Cell type: Natural killer cell, Undefined, Intracranial Meningioma
Species: Homo sapiens
Database: CellMarker 2.0
Cell Ontology: CL:0000623
Papers: Natural killer cells in meningiomas. Histology and histopathology 1991 (PMID 1810535)
Tissue: Undefined
Condition: Intracranial Meningioma

Marker genes (1):
- IOT-10: experiment (PMID 1810535)
